nucleoside triphosphate diphosphatase activity
Homo sapiens, Harmonizome dataset GO Molecular Function Annotations 2025

Link: http://amigo.geneontology.org/amigo/term/GO:0047429
Set type: molecular function
Association: gene-molecular function associations from curated gene annotations
Measurement: association by literature curation

Genes (10):
ASMTL, DCTPP1, DHX9, DUT, ENPP1, ENPP3, ITPA, NUDT1, NUDT15, NUDT16
